Gene set: CDK3
Species: Homo sapiens
Database: Enrichr library BioPlex 2017
Set type: proteins that physically interact with the named protein or belong to its complex
Resource: http://bioplex.hms.harvard.edu/

Genes (24):
AKT2 B3GNT2 CCNA2 CCNB1 CCNE1 CCNE2 CDK1 CDK2 CDK5 CDKN1A CDKN1B CDKN1C CDT1 CKS1B CKS2 FKBP5 GMNN HSP90AA1 HSP90AA5P HSP90AB1 HSP90AB4P HSPA8 SKP2 SNIP1
